# RP11-381E24.1

Organism: Homo sapiens
Source: miEAA, NPInter mature

microRNAs (3):
- hsa-miR-129-5p
- hsa-miR-431-5p
- hsa-miR-218-1-3p
